sitosterolemia 1
Homo sapiens, Rat Genome Database disease ontology annotations

A sitosterolemia that has material basis in homozygous or compound heterozygous mutation in the ABCG8 gene on chromosome 2p21.

Identifier: DOID:0070634
Synonyms: STSL1
Parent terms: is a sitosterolemia
Evidence codes: IAGP association of genotype and phenotype

Genes annotated directly (2):
- ABCG5 (ATP binding cassette subfamily G member 5): IAGP from ClinVar; IAGP from ClinVar PMID:25741868
- ABCG8 (ATP binding cassette subfamily G member 8): IAGP from ClinVar; IAGP from OMIM; IAGP from ClinVar PMID:11099417; 6 more
